microtubule cytoskeleton organization
Candida tropicalis MYA-3404, Gene Ontology annotations

A process that is carried out at the cellular level which results in the assembly, arrangement of constituent parts, or disassembly of cytoskeletal structures comprising microtubules and their associated proteins.

Identifier: GO:0000226
Synonyms: microtubule cytoskeleton organisation
Parent terms: is a cytoskeleton organization; is a microtubule-based process
Child terms with annotated genes: microtubule nucleation (5); spindle organization (4); microtubule organizing center organization (4); microtubule polymerization or depolymerization (5); establishment of spindle localization (2); microtubule cytoskeleton organization involved in mitosis (6)
Aspect: biological process
Evidence codes: IEA electronic annotation

Genes annotated directly (2):
- CTRG_00669 (uncharacterized protein): acts upstream of or within, IEA
- SPC98 (Spc98p): acts upstream of or within, IEA

Further genes annotated to more specific terms (9):
- CTRG_02518 (uncharacterized protein)
- CTRG_05105 (uncharacterized protein)
- CTRG_05899 (uncharacterized protein)
- DBF2 (serine/threonine-protein kinase)
- KIP1 (Kip1p)
- KIP3 (tubulin-dependent ATPase)
- MTW1 (MIND complex subunit)
- NIP100 (Nip100p)
- TUB4 (gamma-tubulin)
